Organism: Mus musculus
Source: MSigDB 2026.2.Mm, Mammalian Phenotype Ontology

Members (11):
- Alk (anaplastic lymphoma kinase)
- Cacna1b (calcium channel, voltage-dependent, N type, alpha 1B subunit)
- Cpe (carboxypeptidase E)
- Ebf2 (early B cell factor 2)
- Fgf21 (fibroblast growth factor 21)
- Grn (granulin)
- Gsx1 (GS homeobox 1)
- Hmx3 (H6 homeobox 3)
- Magel2 (MAGE family member L2)
- Nos1 (nitric oxide synthase 1, neuronal)
- Stx1a (syntaxin 1A (brain))

Gene set: MP_ABNORMAL_HYPOTHALAMUS_SECRETION
altered ability of the hypothalamus to produce or release biologically active substances
Exact source: MP:0001752
